Gene list: PMC7872968 F8
Species: Homo sapiens
Database: Enrichr library PFOCR Pathways 2023
Study: PMC7872968
Set type: genes read from a pathway figure of a published paper
Resource: https://pfocr.wikipathways.org/

Genes (11):
FADD IRF3 IRF7 MAVS NLRX1 TANK TBK1 TRADD TRAF2 TRAF3 TRAF6
